Organism: Homo sapiens
Source: Harmonizome dataset COMPARTMENTS Text-mining Protein Localization Evidence Scores
Set type: cellular component
Association: protein-cellular component associations from automated text-mining of biomedical literature
Measurement: association by text-mining

Genes (11):
HNRNPH1, HNRNPF, HNRNPH2, SRSF5, PRPF8, SRSF1, SCN4A, RNASE1, SRSF2, HNRNPDL, HNRNPC

Set: u11 snrnp
A ribonucleoprotein complex that contains small nuclear RNA U11. (Gene Ontology, GO_0005692)
